Organism: Homo sapiens
Source: Enrichr library Azimuth 2023
Set type: marker genes of a cell type
Resource: https://azimuth.hubmapconsortium.org/

Genes (9):
- ASPM (assembly factor for spindle microtubules)
- BIRC5 (baculoviral IAP repeat containing 5)
- KNL1 (kinetochore scaffold 1)
- RRM2 (ribonucleotide reductase regulatory subunit M2)
- SHCBP1 (SHC binding and spindle associated 1)
- TK1 (thymidine kinase 1)
- TNFRSF17 (TNF receptor superfamily member 17)
- TPX2 (TPX2 microtubule nucleation factor)
- TXNDC5 (thioredoxin domain containing 5)

Gene list: PBMC-L3-Plasmablast
